Organism: Homo sapiens
Source: DisGeNET, curated associations
Class: Disease or Syndrome

Associated genes (27):
- NPHS2 (NPHS2 stomatin family member, podocin): score 0.70; CTD; 1 papers
- A2M (alpha-2-macroglobulin): score 0.51; CTD; 1 papers
- SERPINC1 (serpin family C member 1): score 0.50; CTD; 1 papers
- GPC5 (glypican 5): score 0.42; CTD; 1 papers
- HLA-DRB1 (major histocompatibility complex, class II, DR beta 1): score 0.41; CTD; 2 papers
- ALB (albumin): score 0.40; CTD; 2 papers
- TGFB1 (transforming growth factor beta 1): score 0.35; CTD; 3 papers
- SERPINE1 (serpin family E member 1): score 0.32; CTD; 1 papers
- KANK1 (KN motif and ankyrin repeat domains 1): score 0.32; GENOMICS_ENGLAND; 1 papers
- COL1A1 (collagen type I alpha 1 chain): score 0.31; CTD; 1 papers
- COL4A1 (collagen type IV alpha 1 chain): score 0.31; CTD; 1 papers
- F3 (coagulation factor III, tissue factor): score 0.31; CTD; 1 papers
- GUCA2B (guanylate cyclase activator 2B): score 0.31; CTD; 1 papers
- IL2 (interleukin 2): score 0.31; CTD; 1 papers
- LAMA5 (laminin subunit alpha 5): score 0.31; GENOMICS_ENGLAND; 1 papers
- TNS2 (tensin 2): score 0.31; GENOMICS_ENGLAND; 1 papers
- CD2 (CD2 molecule): score 0.30; CTD; 1 papers
- COL4A2 (collagen type IV alpha 2 chain): score 0.30; CTD; 1 papers
- FGF2 (fibroblast growth factor 2): score 0.30; CTD; 1 papers
- HSD11B2 (hydroxysteroid 11-beta dehydrogenase 2): score 0.30; CTD; 1 papers
- NCK1 (NCK adaptor protein 1): score 0.30; CTD; 1 papers
- PODXL (podocalyxin like): score 0.30; GENOMICS_ENGLAND; 1 papers
- SOD2 (superoxide dismutase 2): score 0.30; CTD; 1 papers
- TF (transferrin): score 0.30; CTD; 1 papers
- NCK2 (NCK adaptor protein 2): score 0.30; CTD; 1 papers
- XPO5 (exportin 5): score 0.30; GENOMICS_ENGLAND; 1 papers
- NUP37 (nucleoporin 37): score 0.30; GENOMICS_ENGLAND; 1 papers

Disease: Nephrotic Syndrome
UMLS: C0027726
